# ZNF843 (zinc finger protein 843)

Organism: Homo sapiens
Source: ChEA3 tissue library, endocrine glands
Content: genes co-expressed with the factor in samples of this tissue

Co-expressed genes (300):
PPIAP21, C16orf54, TMEM266, RPP14, PAQR8, RP5-1000K24.2, RDH13, ZNF333, RP4-569D19.5, ATP1A4, SPN, NEUROD1, BSND, ZC3H8, SHOX, XPNPEP3, ZNF556, DAAM1, KCNJ6, ZNF280B, ZC3H12D, NEUROD2, MRPS23, RNF152, RP11-154D6.2,
C5orf63, MTND4LP30, BUB3, INPP5F, NIPAL1, MTCO1P2, GRM6, NPM1P40, PPIAL4C, PPIAP11, PTGR3, DTD2, ZBTB8B, MEMO1, ZNF793, GPATCH11, OLAH, METTL2A, PGBD4, SLC68A1, SLC24A2, CDIN1, RP11-169L17.3, MNS1, SIX3,
ZNF850, SHH, FAM124A, NMD3, NOVA1, SLC35F1, GP2, ZNF419, SLC22A11, LCMT2, P2RX5-TAX1BP3, SEZ6, LRAT, RP11-354K4.1, PCDHB1, NBR2, KLHL6, LRRC69, KCNJ3, USP27X, SCLY, ERCC4, ARID3A, ZNF3, ABHD1,
SCNM1, SLC9A4, AGMO, EFR3B, CDH18, CDHR4, PRRT2, IDO2, DPP6, PDZD7, PPM1N, HSD17B1, SLC35A3, SLC13A5, DNMT3A, SOX11, AC007679.1, DGKB, GPM6A, MTHFD2P1, AC136289.1, CLDN11, RP11-777J24.1, MSR1, CDKL5,
SCIN, AC022210.2, UGT1A1, NKX3-1, ZNF623, DAND5, HINFP, CTD-2521M24.4, PCDHGA6, TRIM41, FTLP18, AC005609.2, DEFB108D, OR5AC2, PAXBP1P1, PGAM1P13, RCC2P2, RP1-300I2.3, RP11-167H9.1, RP11-350G8.4, RP11-402G3.6, RP11-402P6.6, RP11-432M8.14, RP13-34L8.7, RP13-359K18.1,
SLC2A13P1, KRTAP19-4, OR4C50P, OR10AG1, RP3-437C15.2, OR4S1, RP11-630H24.4, SPMIP5, RP11-108M12.2, CTD-2011G17.1, GU182343.1, RP11-303G3.10, OR4X1, ELK1P1, AC098817.5, RP11-598F17.2, UBE2V1P4, DRAXINP1, RP11-346K17.3, RP11-286H14.2, OR5BE1P, RP11-280K24.6, ABC12-47043100G14.2, ABC8-43014700C16.1, ABHD17AP7,
AC005042.1, AC005626.3, AC005794.1, AC006070.12, AC006133.3, AC006160.8, AC006328.1, AC006335.10, AC006335.6, AC006366.3, AC006390.4, AC006445.1, AC006499.9, AC006989.2, AC007115.3, AC007322.1, AC007322.5, AC007322.7, AC007742.3, AC007967.2, AC007967.4, AC008622.1, AC008641.1, AC008834.2, AC009121.1,
LINC03052, AC009491.2, AC009892.2, AC009947.2, AC009963.4, AC009969.1, AC010086.5, AC010141.6, AC010141.8, AC010154.2, AC010492.4, AC010518.2, AC010518.3, AC011380.1, AC012005.2, AC012306.2, AC012363.1, AC015818.6, AC016734.1, AC017019.1, AC018902.1, AC022210.1, AC026449.1, AC055866.1, AC063956.1,
AC063956.2, AC069499.1, AC073130.2, AC078974.2, AC087499.8, AC087651.1, AC087651.2, AC091304.1, AC092601.1, AC092628.3, AC097463.2, AC098784.1, AC103563.6, AC104581.1, AC105009.1, AC114755.2, AC126407.1, AC127391.3, AC133104.2, AC137675.1, AF196972.10, AF228730.5, AF254982.2, AL049872.1, AL133475.1,
AL135842.1, AL138751.1, AL158839.1, AL162426.1, AL353997.11, AL356135.1, AL645922.1, AP000457.2, AP000567.27, AP001506.1, AP001888.1, AP006294.2, BPY2, BPY2B, BPY2C, BPY2DP, BTG4P1, BX682235.1, CCND3P2, CDRT15P2, CDY10P, CDY15P, CDY17P, CDY18P, CDY19P,
CDY1B, CDY20P, CDY22P, CDY2B, CDY3P, CDY5P, CDY8P, CDY9P, CH17-184J24.2, CH17-184J24.3, CH17-184J24.4, CH17-184J24.5, CH17-220P3.1, CH17-220P3.2, CH17-220P3.3, CH17-223I5.10, CH17-223I5.7, COL11A2P1, COX5BP8, CR753845.1, CR759815.1, CR847794.1, CRIP1P1, CRYGGP, CST12P,
CST2P1, CST9LP1, CT476828.1, CT476828.10, CT476828.12, CT476828.13, CT476828.14, CT476828.15, CT476828.16, CT476828.17, CT476828.18, CT476828.19, CT476828.2, CT476828.23, CT476828.24, CT476828.25, CT476828.3, CT476828.4, CT476828.6, CT476828.7, CT476828.8, CT476828.9, CT47A10, CT47A2, CT47A3
